# PROLIFERATION NODE1618

Organism: Homo sapiens
Source: SignatureDB (Staudt laboratory)

Genes (58):
ANP32B, ASPM, BIRC5, BUB1B, CCNB1, CCNB2, CDC20, CDCA3, CDCA8, CDK1, CDKN3, CENPF, CENPM, CKS2, DTL, ESPL1, EZH2, FANCI, FOXM1, GINS2, H2AZ1, HJURP, HMGA1, HMGB2, HMMR, PCLAF, KIF20A, KPNA2, LBR, MAD2L1, MCM2, MCM4, MCM5, MCM7, MELK, CENPU, MRPL42, NCAPG, NCAPH, NDC80, NUP62, NUSAP1, ODC1, PBK, PCNA, PRC1, PSME4, RANBP1, RRM2, SMC4, TACC3, TCF3, TOP2A, TPX2, TYMS, UBE2S, NSD2, YBX1
